Organism: Drosophila melanogaster
Source: FlyEnrichr library GO Molecular Function 2018
Set type: genes annotated to a Gene Ontology molecular function

Genes (11):
shn, Rbf, Mad, mia, Chi, ush, Taf6, Rbf2, Taf12, crc, tup

Gene list: RNA polymerase II activating transcription factor binding (GO:0001102)
